Gene set: Golgi-associated vesicle membrane
Species: Homo sapiens
Database: Harmonizome dataset GO Cellular Component Annotations 2025
Description: The lipid bilayer surrounding a vesicle associated with the Golgi apparatus. (Gene Ontology, GO_0030660)
Link: http://amigo.geneontology.org/amigo/term/GO:0030660
Set type: cellular component
Association: gene-cellular component associations from curated gene annotations
Measurement: association by literature curation

Genes (24):
CNGA4, ZDHHC17, KDELR2, RHOD, GJA1, CSPG5, CNGA2, RASSF9, PI4KA, PKD1, GOPC, RHOQ, VMA12, CFTR, KDELR1, GPHRA, SPPL2A, CNGB1, SPPL3, ITM2B, ZDHHC13, SPPL2B, SPPL2C, KDELR3
